Organism: Homo sapiens
Source: Human Phenotype Ontology gene annotations

Genes with this phenotype in their diseases (11):
- AGGF1 (angiogenic factor with G-patch and FHA domains 1): Capillary-lymphatic-venous malformation with segmental distribution (ORPHA:90308, occasional)
- CCDC22 (CCC complex scaffolding subunit CCDC22): 3C syndrome (ORPHA:7, frequent)
- DPYSL5 (dihydropyrimidinase like 5): 3C syndrome (ORPHA:7, frequent)
- MMP21 (matrix metallopeptidase 21): heterotaxy, visceral, 7, autosomal (OMIM:616749, 1/14)
- NXN (nucleoredoxin): Autosomal recessive Robinow syndrome (ORPHA:1507, occasional)
- PIK3CA (phosphatidylinositol-4,5-bisphosphate 3-kinase catalytic subunit alpha): Capillary-lymphatic-venous malformation with segmental distribution (ORPHA:90308, occasional)
- ROR2 (ROR family WNT receptor 2): Autosomal recessive Robinow syndrome (ORPHA:1507, occasional)
- RPS6KA3 (ribosomal protein S6 kinase A3): Coffin-Lowry syndrome (ORPHA:192, occasional)
- TRIM33 (tripartite motif containing 33): Dislocation of the hip-dysmorphism syndrome (ORPHA:2412, frequent)
- VPS35L (VPS35 endosomal protein sorting factor like): 3C syndrome (ORPHA:7, frequent)
- WASHC5 (WASH complex subunit 5): 3C syndrome (ORPHA:7, frequent)

Further genes annotated to more specific terms (38):
- TBX1 (T-box transcription factor 1)
- FOXF1 (forkhead box F1)
- MYCN (MYCN proto-oncogene, bHLH transcription factor)
- UFD1 (ubiquitin recognition factor in ER associated degradation 1)
- COL5A2 (collagen type V alpha 2 chain)
- FGFR1 (fibroblast growth factor receptor 1)
- MYH7 (myosin heavy chain 7)
- MAP3K7 (mitogen-activated protein kinase kinase kinase 7)
- KRAS (KRas proto-oncogene, GTPase)
- FBN1 (fibrillin 1)
- HCCS (holocytochrome c synthase)
- PCGF2 (polycomb group ring finger 2)
- NDUFB11 (NADH:ubiquinone oxidoreductase subunit B11)
- COL5A1 (collagen type V alpha 1 chain)
- CHST14 (carbohydrate sulfotransferase 14)
- COX7B (cytochrome c oxidase subunit 7B)
- RREB1 (ras responsive element binding protein 1)
- FREM1 (FRAS1 related extracellular matrix 1)
- YY1 (YY1 transcription factor)
- GATA6 (GATA binding protein 6)
- JPH2 (junctophilin 2)
- PLD1 (phospholipase D1)
- HIRA (histone cell cycle regulator)
- TBX5 (T-box transcription factor 5)
- NONO (non-POU domain containing octamer binding)
- GALE (UDP-galactose-4-epimerase)
- ARVCF (ARVCF delta catenin family member)
- GP1BB (glycoprotein Ib platelet subunit beta)
- TPM1 (tropomyosin 1)
- COMT (catechol-O-methyltransferase)
- SEC24C (SEC24 homolog C, COPII component)
- JMJD1C (jumonji domain containing 1C)
- MYRF (myelin regulatory factor)
- FBXO22 (F-box protein 22)
- TMEM260 (transmembrane protein 260)
- CHD7 (chromodomain helicase DNA binding protein 7)
- COL1A1 (collagen type I alpha 1 chain)
- FLNA (filamin A)

Phenotype: Abnormal tricuspid valve morphology
Any structural anomaly of the tricuspid valve.
Identifier: HP:0001702
Synonyms: Abnormality of the tricuspid valve
Parent terms: is a Abnormal atrioventricular valve morphology
Child terms with annotated genes: Tricuspid valve prolapse (15); Ebstein anomaly of the tricuspid valve (6); Hypoplastic tricuspid valve (2); Imperforate tricuspid valve (1); Tricuspid atresia (12); Dysplastic tricuspid valve (4); Abnormal tricuspid chordae tendinae morphology (2)
